GO term: regulation of vascular endothelial cell proliferation
Species: Xenopus tropicalis
Database: Gene Ontology annotations
Description: Any process that modulates the frequency, rate or extent of vascular endothelial cell proliferation.
Identifier: GO:1905562
Parent terms: is a regulation of endothelial cell proliferation
Regulates: regulates vascular endothelial cell proliferation
Aspect: biological process
Evidence codes: ISS sequence or structural similarity

Genes annotated directly (1):
- slc39a9 (solute carrier family 39 member 9): acts upstream of or within, ISS
